GO term: O-phosphoseryl-tRNA(Sec) selenium transferase activity
Species: Danio rerio
Database: Gene Ontology annotations
Description: Catalysis of the reaction: O-phospho-L-seryl-tRNA(Sec) + selenophosphate + H2O = L-selenocysteinyl-tRNA(Sec) + 2 phosphate.
Identifier: GO:0098621
Synonyms: O-phospho-L-seryl-tRNA(Sec):L-selenocysteinyl-tRNA synthase; O-phosphoseryl-tRNA:selenocysteinyl-tRNA synthase; phosphoseryl-selenocysteinyl-tRNA selenium transferase activity; SepSecS
Parent terms: is a selenotransferase activity; is a catalytic activity, acting on a tRNA
Aspect: molecular function
Evidence codes: IEA electronic annotation; ISS sequence or structural similarity

Genes annotated directly (1):
- sepsecs (Sep (O-phosphoserine) tRNA:Sec (selenocysteine) tRNA synthase): enables, IEA; ISS
